Set: polyubiquitination
Species: Homo sapiens
Database: Harmonizome dataset GeneRIF Biological Term Annotations
Set type: biological term
Association: gene-biological term associations from literature-supported statements describing functions of genes
Measurement: association by literature curation

Genes (136):
- SIAH2 (siah E3 ubiquitin protein ligase 2)
- TRIM21 (tripartite motif containing 21)
- RPL23 (ribosomal protein L23)
- FOXO3 (forkhead box O3)
- SIAH1 (siah E3 ubiquitin protein ligase 1)
- IKBKG (inhibitor of nuclear factor kappa B kinase regulatory subunit gamma)
- EPHA2 (EPH receptor A2)
- BRAF (B-Raf proto-oncogene, serine/threonine kinase)
- CUL5 (cullin 5)
- IRAK1 (interleukin 1 receptor associated kinase 1)
- BRMS1 (BRMS1 transcriptional repressor and anoikis regulator)
- NGF (nerve growth factor)
- IL1B (interleukin 1 beta)
- BAG3 (BAG cochaperone 3)
- UBE2D3 (ubiquitin conjugating enzyme E2 D3)
- FBXO2 (F-box protein 2)
- TRIM8 (tripartite motif containing 8)
- EGFR (epidermal growth factor receptor)
- MCL1 (MCL1 apoptosis regulator, BCL2 family member)
- TRIM71 (tripartite motif containing 71)
- NPM1 (nucleophosmin 1)
- NOD1 (nucleotide binding oligomerization domain containing 1)
- RPS14 (ribosomal protein S14)
- IRF1 (interferon regulatory factor 1)
- HLTF (helicase like transcription factor)
- MIRLET7A1 (microRNA let-7a-1)
- TRAF2 (TNF receptor associated factor 2)
- KDR (kinase insert domain receptor)
- SYVN1 (synoviolin 1)
- BIRC2 (baculoviral IAP repeat containing 2)
- UBC (ubiquitin C)
- NEDD4L (NEDD4 like E3 ubiquitin protein ligase)
- HAX1 (HCLS1 associated protein X-1)
- ELOB (elongin B)
- ATF2 (activating transcription factor 2)
- PA2G4 (proliferation-associated 2G4)
- SENP2 (SUMO specific peptidase 2)
- CHUK (component of inhibitor of nuclear factor kappa B kinase complex)
- JDP2 (Jun dimerization protein 2)
- TNF (tumor necrosis factor)
- TIFA (TRAF interacting protein with forkhead associated domain)
- NOL3 (nucleolar protein 3)
- TSC22D1 (TSC22 domain family member 1)
- IGF1R (insulin like growth factor 1 receptor)
- DUSP1 (dual specificity phosphatase 1)
- POLH (DNA polymerase eta)
- IL1RAP (interleukin 1 receptor accessory protein)
- SUV39H1 (SUV39H1 histone lysine methyltransferase)
- RIPK1 (receptor interacting serine/threonine kinase 1)
- IL17RD (interleukin 17 receptor D)
- IRF3 (interferon regulatory factor 3)
- GBA1 (glucosylceramidase beta 1)
- TRIM22 (tripartite motif containing 22)
- APOBEC3G (apolipoprotein B mRNA editing enzyme catalytic subunit 3G)
- MARCHF5 (membrane associated ring-CH-type finger 5)
- ITCH (itchy E3 ubiquitin protein ligase)
- TRAF6 (TNF receptor associated factor 6)
- TBK1 (TANK binding kinase 1)
- RELA (RELA proto-oncogene, NF-kB subunit)
- PRLR (prolactin receptor)
- BIRC3 (baculoviral IAP repeat containing 3)
- UBE2K (ubiquitin conjugating enzyme E2 K)
- IGBP1 (immunoglobulin binding protein 1)
- RNF20 (ring finger protein 20)
- SQLE (squalene epoxidase)
- CDKN2A (cyclin dependent kinase inhibitor 2A)
- NR2C2 (nuclear receptor subfamily 2 group C member 2)
- CBL (Cbl proto-oncogene)
- KCNH2 (potassium voltage-gated channel subfamily H member 2)
- HIF1A (hypoxia inducible factor 1 subunit alpha)
- MDM4 (MDM4 regulator of p53)
- SQSTM1 (sequestosome 1)
- RUSC1 (RUN and SH3 domain containing 1)
- STUB1 (STIP1 homology and U-box containing protein 1)
- DERL1 (derlin 1)
- SMAD4 (SMAD family member 4)
- COMMD1 (copper metabolism domain containing 1)
- MAP3K7 (mitogen-activated protein kinase kinase kinase 7)
- SIRT1 (sirtuin 1)
- MYOF (myoferlin)
- TP53 (tumor protein p53)
- NFKB1 (nuclear factor kappa B subunit 1)
- UBE2D1 (ubiquitin conjugating enzyme E2 D1)
- IRAK4 (interleukin 1 receptor associated kinase 4)
- SGK3 (serum/glucocorticoid regulated kinase family member 3)
- ELOC (elongin C)
- DUSP4 (dual specificity phosphatase 4)
- IFNB1 (interferon beta 1)
- BCL2L10 (BCL2 like 10)
- FUBP1 (far upstream element binding protein 1)
- PPP2CA (protein phosphatase 2 catalytic subunit alpha)
- MDM2 (MDM2 proto-oncogene)
- TRAF5 (TNF receptor associated factor 5)
- TANK (TRAF family member associated NFKB activator)
- CFTR (CF transmembrane conductance regulator)
- SLC6A3 (solute carrier family 6 member 3)
- AMFR (autocrine motility factor receptor)
- TAB1 (TGF-beta activated kinase 1 (MAP3K7) binding protein 1)
- RPL6 (ribosomal protein L6)
- ERCC6 (ERCC excision repair 6, chromatin remodeling factor)
- UBE2O (ubiquitin conjugating enzyme E2 O)
- WWOX (WW domain containing oxidoreductase)
- HUWE1 (HECT, UBA and WWE domain containing E3 ubiquitin protein ligase 1)
- NCOA3 (nuclear receptor coactivator 3)
- IRF2BP1 (interferon regulatory factor 2 binding protein 1)
- MAP4K5 (mitogen-activated protein kinase kinase kinase kinase 5)
- BRCA1 (BRCA1 DNA repair associated)
- SHPRH (SNF2 histone linker PHD RING helicase)
- RIPK2 (receptor interacting serine/threonine kinase 2)
- TNFSF10 (TNF superfamily member 10)
- PCNA (proliferating cell nuclear antigen)
- EP300 (EP300 lysine acetyltransferase)
- CUL4A (cullin 4A)
- PARK7 (Parkinsonism associated deglycase)
- CDC34 (cell division cycle 34, ubiquitin conjugating enzyme)
- UBE2D2 (ubiquitin conjugating enzyme E2 D2)
- DNM2 (dynamin 2)
- PACS2 (phosphofurin acidic cluster sorting protein 2)
- TNK2 (tyrosine kinase non receptor 2)
- RAD18 (RAD18 E3 ubiquitin protein ligase)
- HERC2 (HECT and RLD domain containing E3 ubiquitin protein ligase 2)
- TNFAIP3 (TNF alpha induced protein 3)
- ING1 (inhibitor of growth family member 1)
- BARD1 (BRCA1 associated RING domain 1)
- STAT3 (signal transducer and activator of transcription 3)
- LIN28B (lin-28 RNA binding posttranscriptional regulator B)
- HDAC6 (histone deacetylase 6)
- MAP3K5 (mitogen-activated protein kinase kinase kinase 5)
- RIGI (RNA sensor RIG-I)
- BCL2L1 (BCL2 like 1)
- ELL2 (elongation factor for RNA polymerase II 2)
- RNF135 (ring finger protein 135)
- XIAP (X-linked inhibitor of apoptosis)
- SMN1 (survival of motor neuron 1, telomeric)
- MARCHF6 (membrane associated ring-CH-type finger 6)
- MARCHF8 (membrane associated ring-CH-type finger 8)
